Gene list: GOBP_RESPONSE_TO_WOUNDING
Species: Homo sapiens
Database: MSigDB 2026.2.Hs, GO biological process
Description: response to wounding
Exact source: GO:0009611

Members (488):
MIR29A, DUOX2, SERPINE1, ODAM, TYRO3, F3, DGKH, BNIP3, PLEC, ITGB1, VKORC1, TGFB1, CX3CR1, WNT7A, SCUBE1, NOG, VEGFA, ADORA3, FOLR1, EDN1, PLEK, NREP, MYLK, CCR1, DSC2,
FGG, SH2B3, KANK1, AJAP1, ARF4, FOXA2, GAP43, ANGPTL4, AXL, ADTRP, VEGFB, CHMP3, FERMT2, PLET1, GIPR, GIT1, CD9, MTR, KRT1, SAA1, IL6ST, NRG1, STK24, EVPL, PTN,
CASK, PPP3CA, AHNAK, DGKE, PIK3CG, CSPG5, CDK1, GNAS, STXBP3, CLASP1, SFTA3, ALOX5, KRT15, EPO, MIA3, NOS3, ANXA1, NACA, PPARG, F2R, ACTG1, PDCD10, RHOA, RTCA, MMRN1,
ANGPT4, SLC11A1, ENTPD1, DDR1, PRCP, NRP1, CD151, CHMP1A, APCS, MAP2K1, CHMP4B, VPS33B, CHMP1B, INSL3, CHMP6, CD44, PRKCE, FERMT3, MCAM, ITGA2, DCBLD2, SERPINF2, EMILIN2, WNT4, XBP1,
REG3G, DMTN, DDR2, ALOX15, ITGB3, SLC12A2, PIK3CA, HNF4A, CHMP7, TOR1A, EPB41L4B, MDK, PRKCQ, TSPAN8, GRN, HBB, RAP2B, SYT11, F11R, FIBP, ITGB4, RAB3A, NFKBIZ, NF1, HRG,
P2RY1, CPB2, ARL8B, IL6, TSKU, BLOC1S3, HAVCR1, DHFR, HGFAC, FER1L5, MMP2, GP6, MAPK14, CELA2B, S100A10, F2RL2, DGKA, ERBB3, NPPC, KNG1, MFSD2B, PLSCR1, TUBB1, FGF1, STXBP1,
FLNA, F11, FGL1, F12, KLKB1, PRKG1, C6orf89, CD59, RTN4RL2, PEAR1, F8, PRDX2, THBS1, CHMP4A, DSG2, GP5, MORN4, ANGPTL2, ZFP36, PLAU, CLIC1, JMJD1C, ANGPT2, RTN4RL1, APOD,
ZFP36L1, MIR200B, POFUT3, MTOR, COL5A1, ANXA2, LYN, KREMEN1, FGF10, FGF7, VCL, RREB1, ADRA2C, KCNK2, WNT5A, HTR2A, JAML, PIK3CB, ADIPOR2, APOA4, FIGNL2, IL33, YAP1, TLR3, VAV2,
UBASH3B, CEACAM1, JAK2, SYK, ECRG4, FLRT3, HIF1A, FOXC2, GP9, UCK2, HSPB1, SMAD3, SMOC2, WAS, F13B, CCN2, F9, SRSF6, CD34, DHFRP1, COL3A1, INPP5F, STAT3, TMIGD3, ITPR3,
INHBB, SERPINB2, CERS2, CYP4F11, PPL, WNT1, KCNB1, ABHD17A, EDNRA, TYROBP, REG3A, ANGPTL6, PPIA, FZD7, OCLN, TMEM97, MAPK9, TRIM72, ANKRD22, PAFAH2, DRD2, ITGB5, DPYSL3, TEC, CLDN3,
GP1BA, RAC1, HMOX1, ADAM17, GGCX, PTPRS, TNFRSF12A, F13A1, SERPINA10, MIR451A, APOE, P2RY12, SMPD1, HTN3, SVEP1, CHMP2A, MMP12, DAG1, FAP, PROS1, ANO5, EPHA4, ADGRG1, DGKI, TBXA2R,
KLK8, CD24, GP1BB, ST3GAL4, MACF1, SOD1, VTN, PF4, DGKK, DST, EPHB2, MIR34A, ANGPTL7, ACTB, VWF, SLC6A4, PDGFB, TLR4, F2RL1, IL6R, ITGAV, MAP1B, CTSG, LCK, FGB,
SRC, FGF2, NPR2, PDGFA, RTN4R, CHMP5, ILK, F10, TNFAIP3, MAPK8IP3, ADAMTS18, FGFR1OP2, GATA2, GNAQ, CADM4, TREML1, ARFGEF1, LACRT, ERBB2, TFPI, VASH1, PROC, ANO6, PDGFRA, SYTL4,
MIR15B, FUNDC2, SERPINE2, PLAUR, SYT7, IGF1, PLA2G4A, SARM1, ADRA2B, CORO1B, AURKA, MYL12A, NDNF, TREM2, CHMP4BP1, OPN5, ARHGAP35, CDKN1A, RIPOR1, PRKCA, CAV1, TMEFF2, DGKG, CTNNA1, PTK2,
C1QTNF1, MIR222, CD36, VPS4B, PRKCD, DGKZ, PHLDB2, F5, SRF, MPIG6B, ALOX12, PLG, CARMIL2, SIGLEC10, TPM1, MRTFA, P2RX4, SCARB1, ENG, LRG1, IL17A, KIAA0319, DUOX1, TGFB2, CRK,
CLASP2, KRT6A, PUM2, MYH9, EPPK1, SERPINC1, CELA2A, GATA1, ENPP4, ADORA2A, GNA12, F2RL3, LYVE1, MIR21, METAP1, PTEN, FBLN1, HOXB13, CCN4, EMILIN1, SPP1, MIR221, PAX6, CHMP2B, CNTF,
DGKD, C4BPB, CD40LG, PLCG2, ZFP36L2, DGKB, ITPK1, TNF, MYL9, ITGA5, HRAS, ISL1, PABPC4, DDIT3, TNC, BLOC1S4, FERMT1, CYP4F2, HTN1, FN1, PLAT, EREG, ADRA2A, ARHGEF19, F2,
RAF1, GATA4, INS, TLN1, VIL1, CD5L, NTRK1, HPSE, SERPIND1, CLEC7A, VAV3, RASA3, ADAMTS13, MIR1298, EXTL3, CCR2, PAK1, ANGPT1, CLDN1, VPS4A, SPRR3, CD40, USF1, FCER1G, NFE2L2,
DSP, RHOC, HBEGF, AK3, KLK6, SELP, VAV1, HMGB1, ACVRL1, CSRP1, IL10, SOX2, NOTCH2, F7, KDR, MIR17, APOH, RGMA, CD109, PTPN6, FGA, ARHGAP24, TGFBR1, DGKQ, ANGPTL1,
CHMP4C, POU5F1, SCARF1, TMX1, MYOF, PDPN, PROZ, CLDN4, THBD, TSPO, MYOZ1, MIR431, AGER
